MFHAS1 (Homo sapiens): relations recorded in curated interaction databases

MFHAS1 interacts with ABHD16B (BioGRID) [PMID 33961781]; ABLIM1 (IntAct/BioGRID) [PMID 29513927]; AGFG1 (IntAct/BioGRID) [PMID 29513927]; AHCYL1 (IntAct/BioGRID) [PMID 29513927]; AHDC1 (IntAct/BioGRID) [PMID 29513927]; ANKRD13A (IntAct/BioGRID) [PMID 29513927]; ANKRD13D (IntAct/BioGRID) [PMID 29513927]; ANKS4B (IntAct/BioGRID) [PMID 29513927]; APEX2 (IntAct/BioGRID) [PMID 29513927]; ARHGAP24 (BioGRID) [PMID 36168627]; AURKB (IntAct/BioGRID) [PMID 29513927]; BAG2 (IntAct/BioGRID) [PMID 29513927]; CABP4 (IntAct/BioGRID) [PMID 29513927]; CALM1 (IntAct/BioGRID) [PMID 29513927]; CALM2 (IntAct/BioGRID) [PMID 29513927]; CALM3 (IntAct/BioGRID) [PMID 29513927]; CALML3 (IntAct/BioGRID) [PMID 29513927]; CALU (IntAct/BioGRID) [PMID 29513927]; CAMSAP1 (BioGRID) [PMID 33961781]; CAPRIN1 (IntAct/BioGRID) [PMID 29513927]; CBLB (IntAct/BioGRID) [PMID 29513927]; CCDC149 (IntAct/BioGRID) [PMID 29513927]; CCDC22 (IntAct/BioGRID) [PMID 26496610]; CCDC43 (IntAct/BioGRID) [PMID 29513927]; CDC42EP3 (IntAct/BioGRID) [PMID 29513927].
MFHAS1 interacts with CEBPZ (IntAct/BioGRID) [PMID 29513927]; CENPO (IntAct/BioGRID) [PMID 26496610]; CEP164 (BioGRID) [PMID 33961781]; CEP85 (IntAct/BioGRID) [PMID 29513927]; CETN3 (IntAct/BioGRID) [PMID 29513927]; CHGB (IntAct/BioGRID) [PMID 29513927]; CLK1 (IntAct/BioGRID) [PMID 29513927]; COPB2 (IntAct/BioGRID) [PMID 29513927]; CRTC2 (IntAct/BioGRID) [PMID 29513927]; CUEDC1 (IntAct/BioGRID) [PMID 29513927]; CYREN (IntAct/BioGRID) [PMID 29513927]; DDI1 (IntAct/BioGRID) [PMID 29513927]; DNAL1 (BioGRID) [PMID 33961781]; DRC3 (IntAct/BioGRID) [PMID 29513927]; E2F4 (IntAct/BioGRID) [PMID 29513927]; EGLN2 (IntAct/BioGRID) [PMID 29513927]; ESRRG (IntAct/BioGRID) [PMID 29513927]; ETV5 (IntAct/BioGRID) [PMID 29513927]; FGF16 (IntAct/BioGRID) [PMID 29513927]; FGFR1 (IntAct/BioGRID) [PMID 29513927]; FOXN3 (IntAct/BioGRID) [PMID 29513927]; GAK (IntAct/BioGRID) [PMID 29513927]; GAS2L3 (IntAct/BioGRID) [PMID 29513927]; GPBP1L1 (IntAct/BioGRID) [PMID 29513927]; GSDMD (IntAct/BioGRID) [PMID 29513927].
MFHAS1 interacts with GTSF1 (IntAct/BioGRID) [PMID 29513927]; HIC2 (IntAct/BioGRID) [PMID 29513927]; HSPA1A (IntAct) [PMID 24286120]; HSPA1B (IntAct) [PMID 24286120]; HSPD1 (IntAct) [PMID 24286120]; IFTAP (IntAct/BioGRID) [PMID 29513927]; KIF3A (IntAct/BioGRID) [PMID 28514442, 33961781]; KIFAP3 (BioGRID) [PMID 33961781]; KLHDC4 (IntAct/BioGRID) [PMID 29513927]; LIMA1 (IntAct/BioGRID) [PMID 29513927]; LIMK1 (IntAct/BioGRID) [PMID 29513927]; MAP3K4 (IntAct/BioGRID) [PMID 29513927]; MRGBP (IntAct/BioGRID) [PMID 29513927]; MYC (IntAct) [PMID 21150319]; NEK1 (IntAct/BioGRID) [PMID 29513927]; NEK11 (IntAct/BioGRID) [PMID 29513927]; PDCL (IntAct/BioGRID) [PMID 29513927]; PGRMC2 (IntAct/BioGRID) [PMID 29513927, 33961781]; PJA2 (BioGRID) [PMID 28471450]; PMM1 (IntAct/BioGRID) [PMID 29513927]; POLA2 (IntAct/BioGRID) [PMID 29513927]; POLI (IntAct/BioGRID) [PMID 29513927]; PPARG (IntAct/BioGRID) [PMID 29513927]; PRKAG2 (IntAct/BioGRID) [PMID 29513927]; PSME3IP1 (IntAct/BioGRID) [PMID 29513927].
MFHAS1 interacts with RASL11B (BioGRID) [PMID 29513927]; RBM12 (BioGRID) [PMID 33961781]; RCN2 (IntAct/BioGRID) [PMID 29513927]; RHBDD1 (IntAct/BioGRID) [PMID 29513927]; ROR1 (IntAct/BioGRID) [PMID 29513927]; RPAP3 (IntAct/BioGRID) [PMID 29513927]; RTKN (IntAct/BioGRID) [PMID 29513927]; SELENOS (IntAct/BioGRID) [PMID 29513927]; SH2D2A (IntAct/BioGRID) [PMID 29513927]; SLC4A1AP (IntAct/BioGRID) [PMID 29513927]; SMTNL2 (IntAct/BioGRID) [PMID 29513927]; SNAI1 (IntAct/BioGRID) [PMID 29513927]; STK25 (IntAct/BioGRID) [PMID 29513927]; STN1 (IntAct/BioGRID) [PMID 29513927]; STUB1 (IntAct/BioGRID) [PMID 29513927]; SUPT4H1 (IntAct/BioGRID) [PMID 29513927]; TADA3 (IntAct/BioGRID) [PMID 29513927]; TAS2R60 (IntAct/BioGRID) [PMID 29513927]; TBC1D22B (IntAct/BioGRID) [PMID 29513927]; TMEM132A (IntAct/BioGRID) [PMID 26496610]; TNIP2 (BioGRID) [PMID 27609421]; TOP3B (BioGRID) [PMID 35748872]; TOX2 (IntAct/BioGRID) [PMID 29513927]; TRAPPC2 (IntAct/BioGRID) [PMID 29513927]; TRAPPC2B (BioGRID) [PMID 29513927].
MFHAS1 interacts with TRIM22 (IntAct/BioGRID) [PMID 29513927]; TTC27 (IntAct/BioGRID) [PMID 29513927]; UBL7 (IntAct/BioGRID) [PMID 29513927]; VGLL4 (IntAct/BioGRID) [PMID 29513927]; VIRMA (BioGRID) [PMID 29507755]; VN1R1 (IntAct/BioGRID) [PMID 29513927]; WWTR1 (IntAct/BioGRID) [PMID 29513927]; ZFAND5 (IntAct/BioGRID) [PMID 29513927]; ZMYM5 (IntAct/BioGRID) [PMID 29513927]; ZNF703 (BioGRID) [PMID 33961781].